PD145573
Homo sapiens, Probes & Drugs

Targets (4):
- BCL2 (BCL2 apoptosis regulator): biochemical pActivity 6.15
- BCL2A1 (BCL2 related protein A1): biochemical pActivity 5.7
- MCL1 (MCL1 apoptosis regulator, BCL2 family member): biochemical pActivity 6.11
- BCL2L1 (BCL2 like 1): biochemical pActivity 6.02
